Gene set: ZNF595 human tf ARCHS4 coexpression
Species: Homo sapiens
Database: Enrichr library ARCHS4 TFs Coexp
Set type: genes whose expression correlates most with the named gene across public RNA-seq samples
Resource: http://amp.pharm.mssm.edu/archs4

Genes (299):
ZNF90P3, MAGEA6, N4BP2L2, AIG1, MOGAT3, NSUN6, RPL23AP47, SRP19, CYB5R5, LRRC74BNL, LL0XNC01-116E7.4, CATSPER2, PAGE1, PPIL2, CCDC38, ABRAXAS1, SPIN2A, CTB-134H23.3, CSAG1, CYP2F2P, SOHLH2, SSX3, TMEM106A, AFG2A, RP11-111M22.2,
ZNF713, RP11-624J6.2, RP11-586D19.1, NMU, B3GNT5, AIM2, F2RL3, KLHDC10, OR7D2, FADS1, PTGER4, C2orf92, LYRM4, CRKL, PKD1L2, RP11-115D7.3, HOXB4, CMB9-22P13.1, SSX1, GRM6, INGX, FAR2P4, CDC45, GTSF1, ZNF850,
ZNF716, ZNF530, PAGE5, GPR34, TLCD2, DKC1, THAP5, AC110926.4, FBXO27, LYRM7, TAS2R4, TPTEP1, POLB, RBM28, ADGRD2, GART, ZNF724, UBE2L3, XKR3, PDE4C, ADAMTS14, CATSPERG, PKLR, SSX2, AGBL4,
RP13-16H11.9, GAGE2E, CHAF1B, SH3BGRL, AC156455.2, MSH5, RP11-849H4.2, MCM9, HAP1, TBP, PRAME, CCDC144NL, TMEM266, RHOXF2, UBBP4, LYPD5, ZNF665, HCAR1, RP11-423E7.1, MYL10, CFAP299, ABCC13, ORC1, OR51B5, TMX3,
HIC2, KCNH2, SLC30A2, SEPTIN14, NPM1P25, SSX2B, ALDH1A2, EXOC3L2, RPS15AP16, AP000593.6, SCIN, GS1-600G8.4, ZIM3, SNRNP48, GATA1, HBG2, NUP42, KCNMB3, DDX50P1, TBXA2R, LINC02210, NBPF4, FAM221A, RP11-561N12.2, H3-3B,
ZNF813, RANBP9, CPED1, SNAP29, CASP2, LHFPL5, MTCO1P25, TIMM23B, RSPH3, STAG3L2, TMEM116, RHAG, NAA11, TPTE2P2, SNX14, NAA25, RSKR, WDR76, ZNF542P, OTUD1, GAGE12G, LLPH, GAGE12F, MDN1, ZNF793,
RP5-1132H15.3, GEMIN6, PCDHB1, TMPRSS11BNL, AC104131.1, AP006285.1, NUP214, IZUMO2, RP11-515E23.1, UFD1, CTR9, UROD, DSCR4, MAGEA3, ZNF891, ESRRB, ZNF28, RP11-16E23.4, MAGEB1, MAGEC2, ZYG11A, TMEM213, CFAP97D1, TIPE1, GAGE1,
FBXO36, BHLHE41, POTEE, OR51B4, MKRN9P, CENPK, TSPAN10, CTD-2521M24.4, ZNF726, RP5-1000K24.2, RIPPLY3, GAGE2A, ZNF615, MAGEA12, ZNF350, RNASEH1P1, SOD1P3, KCNG4, ATAD5, MAGEA2, VWDE, SEPTIN7P1, DLEU1, MEIOB, EXOC4,
RBM48P1, DNAJC24, OR7A17, FOXL2NB, ZNF215, TVP23C, TMEM209, ZBTB8B, ATF7IP2, PTGES3L, KIR3DX1, RP11-2I17.1, HBBP1, PDE11A, MAGEC1, CCNB3P1, RGS1, PPP2R5C, METTL2A, P2RX5-TAX1BP3, MRPL42, SLC25A24P2, RP11-804M7.1, SNRNP35, ZNF23,
PRR19, NOL8, RP11-286N22.8, NOSTRIN, TSPYL6, SUMO4, GTPBP10, CTD-2102P23.1, PTGR2, HBG1, AC012454.4, SAGE1, SLC25A24P1, ASB18, ZNF969P, RP11-536P16.5, RP1-308E4.1, OPA3, ZNF814, DSCR8, ABCA17P, CT45A10, FAM178B, GABRE, H3-7,
CEP70, ZNF99, TIAM2, MRPL48, NICN1, AUNIP, VENTXP3, CA5A, RILPL1, PCDHGA6, CT55, DLD, RPL23AP87, SPC25, TRIM73, RP11-231P20.2, PRR11, ZNF426, TSSC2, HBE1, TUFMP1, ABCB10P4, SKA1, RP11-15G8.1, MAS1,
RP11-307A17.2, SYCP2L, LRRC57, ZNF506, RP3-391O22.3, AP006285.2, SLC25A21, LIAS, BX004987.1, MTBP, ACSM3, ZNF283, CPEB1, RP11-386I23.1, DUSP6, C1orf167, CR1L, BP-2189O9.2, AC138517.4, POLN, PI4KAP2, GAGE13, NPFFR1, ADAMTSL4
